Organism: Canis lupus familiaris
Source: Gene Ontology annotations
Aspect: biological process
Evidence codes: IEA electronic annotation

Genes annotated directly (1):
- SKIC3 (SKI3 subunit of superkiller complex): involved in, IEA

GO term: nuclear-transcribed mRNA catabolic process, 3'-5' exonucleolytic nonsense-mediated decay
The chemical reactions and pathways resulting in the breakdown of the nuclear-transcribed mRNA transcript body of an mRNA in which an amino-acid codon has changed to a nonsense codon; occurs when the 3' end is not protected by a 3'-poly(A) tail; degradation proceeds in the 3' to 5' direction.
Identifier: GO:0070478
Synonyms: 3'-5' NMD; 3'-5' nonsense-mediated decay; 3'-5' nonsense-mediated mRNA decay; nuclear-transcribed mRNA breakdown, 3'-5' exonucleolytic nonsense-mediated decay; nuclear-transcribed mRNA catabolism, 3'-5' exonucleolytic nonsense-mediated decay; nuclear-transcribed mRNA degradation, 3'-5' exonucleolytic nonsense-mediated decay
Parent terms: is a nuclear-transcribed mRNA catabolic process, nonsense-mediated decay
